Structure: oocyte (part 2 of 2)
Species: Drosophila melanogaster
Database: Alliance of Genome Resources curated wild-type expression
Description: Female germline cell that develops from one of the 16 cyst cells (the presumptive oocyte) produced by a cystoblast. It matures in an egg chamber of the ovariole and will be released from the ovary as an egg.
Identifier: FBbt:00004886
Parent terms: is a female germline cell; part of egg chamber
Child terms with annotated genes: oocyte nucleus (1); pole plasm (140)

Genes expressed here, continued:
- psidin: (oogenesis stage S9, RNA in situ) PMID:21406550
- Det: (adult stage, RNA in situ) PMID:10764741; (oogenesis stage S13, RNA in situ) PMID:10764741; 1 more
- Ras85D: (oogenesis, northern) PMID:2495849; (adult stage, northern) PMID:2495849
- cta: (oogenesis, RNA in situ) PMID:1899050; (adult stage, RNA in situ) PMID:1899050
- CtBP: (oogenesis stage S12A, RNA in situ) PMID:9524128; (oogenesis stage S13D, RNA in situ) PMID:9524128; 9 more
- Gem2: (oogenesis, immunohistochemistry) PMID:20452345
- egg: (oogenesis, immunohistochemistry) PMID:17164421
- jvl (javelin-like): (oogenesis stage S5, immunohistochemistry) PMID:21989913; (oogenesis stage S8, RNA in situ) PMID:21989913
- mago: (adult stage, northern) PMID:8026338; (adult stage, immunohistochemistry) PMID:17628520; 6 more
- ab: (oogenesis, immunohistochemistry) PMID:19350016
- faf (fat facets): (oogenesis stage S12B, immunohistochemistry) PMID:1295747; (oogenesis stage S13A, immunohistochemistry) PMID:1295747; 11 more
- da: (oogenesis stage S10, RNA in situ) PMID:8149916
- mu2: (oogenesis stage S12, northern) PMID:10388821; (oogenesis stage S6, RNA in situ) PMID:10388821; 19 more
- Iswi: (oogenesis, northern) PMID:7908117
- tws: (oogenesis, transcript expression) PMID:8382567; (oogenesis, RNA in situ) PMID:8382567; 2 more
- wech: (oogenesis, immunohistochemistry)
- Sp1: (oogenesis, RNA in situ) PMID:10559487
- RYBP: (oogenesis, immunohistochemistry) PMID:16125914
- Saf-B: (oogenesis, RNA in situ) PMID:20422039
- mxt: (oogenesis stage S8, immunohistochemistry) PMID:23716590
- mirr: (oogenesis stage S10, RNA in situ) PMID:23448685; (adult stage, RNA in situ) PMID:23448685
- Rbp6: (adult stage, immunohistochemistry) PMID:23209605
- Chc: (oogenesis stage S6, immunohistochemistry) PMID:24718986; (oogenesis stage S10, immunohistochemistry) PMID:24718986; 3 more
- Ulp1: (oogenesis stage S5, RNA in situ) PMID:18755298; (oogenesis stage S6, RNA in situ) PMID:18755298; 8 more
- Sps2: (adult stage, RNA in situ) PMID:11258485; (adult stage, northern) PMID:11258485; 2 more
- Uggt: (oogenesis, western) PMID:7729408; (adult stage, western) PMID:7729408
- CG31109: (oogenesis stage S12B, RNA in situ) PMID:17569752; (oogenesis stage S13C, RNA in situ) PMID:17569752; 9 more
- Nin: (oogenesis stage S4, RNA in situ) PMID:27422905; (oogenesis stage S9, RNA in situ) PMID:27422905; 38 more
- BicC: (oogenesis stage S6, protein expression) PMID:9671494; (adult stage, northern) PMID:7538070; 17 more
- Hsp83: (oogenesis stage S3, immunohistochemistry) PMID:19101615; (oogenesis stage S8, immunohistochemistry) PMID:19101615; 6 more
- SmB: (oogenesis stage S10, immunohistochemistry) PMID:20570937
- Rnp4F: (oogenesis stage S14, RNA in situ) PMID:8983176; (oogenesis stage S12A, RNA in situ) PMID:8983176; 12 more
- disco: (adult stage, in situ reporter) PMID:2517254; (oogenesis, in situ reporter) PMID:2517254
- DCP1 (Decapping protein 1): (oogenesis stage S8, immunohistochemistry) PMID:16678775; (oogenesis stage S10, immunohistochemistry) PMID:16678775; 8 more
- Fmr1: (adult stage, immunohistochemistry) PMID:15621528; (adult stage, immunohistochemistry) PMID:25908854; 2 more
- orb: (oogenesis stage S11, RNA in situ) PMID:1638994; (oogenesis, immunohistochemistry) PMID:25373901; 34 more
- Cdc42: (adult stage, immunohistochemistry) PMID:23250210; (oogenesis, immunohistochemistry) PMID:23250210
- Tm1: (oogenesis, in situ reporter) PMID:27396338; (adult stage, immunohistochemistry) PMID:27396338; 4 more
- wdn: (oogenesis stage S12B, immunohistochemistry) PMID:1592256; (oogenesis stage S12A, immunohistochemistry) PMID:1592256; 18 more
- Pka-R1 (Protein kinase, cAMP-dependent, regulatory subunit type 1): (adult stage, immunohistochemistry) PMID:14993189; (oogenesis, immunohistochemistry) PMID:14993189
- park: (oogenesis stage S4, immunohistochemistry) PMID:20869429; (oogenesis stage S5, immunohistochemistry) PMID:20869429; 8 more
- Jupiter: (adult stage, in situ reporter); (oogenesis, in situ reporter)
- wisp: (adult stage, western) PMID:18430932
- dpa: (oogenesis, RNA in situ) PMID:7489728; (adult stage, RNA in situ) PMID:7489728
- nsl1: (oogenesis, in situ reporter) PMID:20095054
- Rab11: (oogenesis stage S10, immunohistochemistry) PMID:18640060; (oogenesis stage S10, immunohistochemistry) PMID:19039786; 3 more
- Rop: (adult stage, in situ reporter) PMID:8404533; (oogenesis, in situ reporter) PMID:8404533
- ctp: (oogenesis stage S13C, northern) PMID:8628263; (oogenesis stage S13A, northern) PMID:8628263; 10 more
- lost (lost): (oogenesis stage S12C, in situ reporter) PMID:21752933; (oogenesis stage S10A, in situ reporter) PMID:21752933; 12 more
- clu: (oogenesis, in situ reporter); (adult stage, in situ reporter)
- pav (pavarotti): (adult stage, immunohistochemistry) PMID:11865028; (oogenesis stage S7, in situ reporter) PMID:11865028; 2 more
- clos (closca): (oogenesis stage S9, immunohistochemistry) PMID:20457146; (oogenesis stage S10, immunohistochemistry) PMID:20457146; 2 more
- Rtnl1: (adult stage, in situ reporter) PMID:17327273; (oogenesis, in situ reporter) PMID:17327273
- nrv2: (oogenesis, in situ reporter); (adult stage, in situ reporter)
- mus304: (oogenesis stage S12B, RNA in situ) PMID:10733527; (oogenesis stage S13B, RNA in situ) PMID:10733527; 18 more
- Plc21C: (adult stage, RNA in situ) PMID:2061323
- enc: (oogenesis stage S9, immunohistochemistry) PMID:11044391; (adult stage, immunohistochemistry) PMID:11044391
- usp: (oogenesis stage S10A, RNA in situ) PMID:1330482; (oogenesis stage S13C, RNA in situ) PMID:1330482; 15 more
- Mi-2: (oogenesis, immunohistochemistry) PMID:19165147
- sktl: (oogenesis, RNA in situ) PMID:27747405
- arm: (oogenesis, immunohistochemistry) PMID:8269848; (adult stage, immunohistochemistry) PMID:8269848
- Acf: (adult stage, immunohistochemistry) PMID:26851213; (oogenesis, immunohistochemistry) PMID:26851213; 2 more
- EDTP: (oogenesis stage S10, RNA in situ) PMID:16428301; (oogenesis stage S9, RNA in situ) PMID:16428301
- Clp: (oogenesis stage S7, northern) PMID:8943320; (oogenesis stage S4, northern) PMID:8943320; 6 more
- Dgkepsilon: (oogenesis stage S11, RNA in situ) PMID:11336805; (oogenesis stage S13, RNA in situ) PMID:11336805; 14 more
- c(3)G: (oogenesis stage S6, immunohistochemistry) PMID:12593793; (oogenesis stage S5, immunohistochemistry) PMID:12593793; 8 more
- Msp300: (oogenesis, immunohistochemistry) PMID:18820478
- KCNQ: (oogenesis, RNA in situ) PMID:16267222; (adult stage, RNA in situ) PMID:16267222
- brm: (oogenesis, northern) PMID:7908117
- Sry-beta: (oogenesis stage S7, in situ reporter) PMID:7700229; (oogenesis stage S2, in situ reporter) PMID:7700229; 6 more
- yemG4: (oogenesis stage S10B, dot blot) PMID:2439394; (adult stage, dot blot) PMID:2439394; 2 more
- msopa: (adult stage, western) PMID:15979005
- pcm (pacman): (oogenesis stage S4, immunohistochemistry) PMID:18708044; (oogenesis stage S8, immunohistochemistry) PMID:18708044; 10 more
- larp: (oogenesis, in situ reporter); (adult stage, in situ reporter)
- lolal: (adult stage, RNA in situ) PMID:27401231; (oogenesis, RNA in situ) PMID:27401231
- toc (toucan): (oogenesis stage S8, RNA in situ) PMID:9362455; (oogenesis stage S3, RNA in situ) PMID:9362455; 5 more
- Trap1: (oogenesis stage S12, RNA in situ) PMID:10960787; (oogenesis stage S11, RNA in situ) PMID:10960787; 18 more
- Lis-1: (oogenesis stage S5, northern) PMID:10498683; (oogenesis stage S5, RNA in situ) PMID:10993674; 11 more
- mio: (adult stage, immunohistochemistry) PMID:14973288; (oogenesis, immunohistochemistry) PMID:14973288
- mam: (adult stage, RNA in situ) PMID:8919747; (oogenesis stage S10, RNA in situ) PMID:8919747
- Uba2: (oogenesis stage S5, RNA in situ) PMID:18755298; (oogenesis stage S7, RNA in situ) PMID:18755298; 9 more
- DCTN1-p150: (oogenesis, immunohistochemistry) PMID:7593168; (adult stage, immunohistochemistry) PMID:22561189; 5 more
- az2: (oogenesis stage S13A, northern) PMID:9601993; (adult stage, northern) PMID:9601993; 11 more
- babo: (oogenesis stage S10, RNA in situ) PMID:8289834; (oogenesis stage S11, RNA in situ) PMID:8289834; 1 more
- Strica: (oogenesis stage S11, RNA in situ) PMID:11550090; (adult stage, RNA in situ) PMID:11550090; 1 more
- Dhc64C: (adult stage, immunohistochemistry) PMID:27017624; (oogenesis stage S9, immunohistochemistry) PMID:20630947; 3 more
- par-1 (par-1): (adult stage, immunohistochemistry) PMID:10830165; (oogenesis stage S3, immunohistochemistry) PMID:10878812; 10 more
- solo: (oogenesis stage S5, in situ reporter) PMID:23874232; (adult stage, in situ reporter) PMID:23874232
- gnu: (oogenesis stage S13B, immunohistochemistry) PMID:12756181; (oogenesis stage S13A, immunohistochemistry) PMID:12756181; 10 more
- htk: (oogenesis stage S9, immunohistochemistry) PMID:29367451; (oogenesis stage S2, immunohistochemistry) PMID:29367451; 7 more
- Damm: (oogenesis stage S10B, RNA in situ) PMID:11337486; (adult stage, RNA in situ) PMID:11337486
- stg: (adult stage, transcript expression) PMID:1606618; (oogenesis, transcript expression) PMID:1606618
- gcl: (oogenesis stage S14, northern) PMID:1380406; (oogenesis stage S9, immunohistochemistry) PMID:19393317; 7 more
- Debcl: (oogenesis, northern) PMID:10684252; (adult stage, northern) PMID:10684252
- Pp2A-29B: (adult stage, RNA in situ) PMID:1320961; (oogenesis, RNA in situ) PMID:1320961
- N: (adult stage, immunohistochemistry) PMID:8462854; (oogenesis, immunohistochemistry) PMID:8462854
- mars: (oogenesis stage S10, RNA in situ) PMID:15261830; (adult stage, RNA in situ) PMID:15261830
- Ggamma1: (adult stage, northern) PMID:7958961; (oogenesis, northern) PMID:7958961
- polo: (oogenesis stage S12, immunohistochemistry) PMID:18052611; (oogenesis stage S14, immunohistochemistry) PMID:18052611; 1 more
- Rbfox1: (oogenesis, immunohistochemistry) PMID:20724451; (oogenesis, in situ reporter) PMID:20724451
- twe: (oogenesis, RNA in situ) PMID:1606618; (adult stage, RNA in situ) PMID:1606618
- Pdi: (adult stage, in situ reporter) PMID:17327273; (oogenesis, in situ reporter) PMID:17327273; 2 more
- janA: (oogenesis stage S5, in situ reporter) PMID:7700229; (oogenesis stage S7, in situ reporter) PMID:7700229; 6 more
- Smn: (oogenesis, immunohistochemistry) PMID:18791638
- cad: (adult stage, RNA in situ) PMID:16453641; (adult stage, RNA in situ) PMID:2433048; 12 more
- dap (dacapo): (oogenesis, immunohistochemistry) PMID:11025208; (adult stage, immunohistochemistry) PMID:11025208
- RecQ5: (oogenesis stage S11, northern) PMID:10778736; (oogenesis stage S12, northern) PMID:10778736; 1 more
- RtGEF: (oogenesis stage S5, RNA in situ) PMID:9073073; (adult stage, RNA in situ) PMID:9073073; 7 more
- mh: (oogenesis, immunohistochemistry) PMID:28615282
- bic: (oogenesis stage S12A, northern) PMID:10631177; (oogenesis stage S13D, northern) PMID:10631177; 11 more
- Tab2: (oogenesis stage S12, in situ reporter) PMID:12324946; (adult stage, in situ reporter) PMID:12324946; 11 more
- c(2)M: (oogenesis stage S4, immunohistochemistry) PMID:12593793; (oogenesis stage S1, immunohistochemistry) PMID:12593793; 6 more
- Mgstl: (oogenesis stage S10, in situ reporter) PMID:12324946; (oogenesis stage S12A, in situ reporter) PMID:12324946; 10 more
- Decay: (oogenesis, northern) PMID:10521468; (adult stage, northern) PMID:10521468
- coil: (oogenesis, immunohistochemistry) PMID:19158395
- Imp: (oogenesis stage S13D, immunohistochemistry) PMID:17030623; (oogenesis stage S2, in situ reporter) PMID:16476777; 42 more
- alphaTub67C: (oogenesis, in situ reporter) PMID:9436986; (oogenesis stage S12A, northern) PMID:2492961; 14 more
- tud: (oogenesis stage S8, immunohistochemistry) PMID:8275857; (oogenesis stage S7, immunohistochemistry) PMID:8275857; 1 more
- Jabba: (adult stage, immunohistochemistry) PMID:23084995
- MEP-1 (MEP-1): (oogenesis, immunohistochemistry) PMID:19165147
- Raf: (adult stage, transcript expression) PMID:2554148; (oogenesis, transcript expression) PMID:2554148
- mira: (oogenesis stage S12C, RNA in situ) PMID:18930123; (oogenesis stage S13D, RNA in situ) PMID:18930123; 18 more
- CycB (Cyclin B): (oogenesis stage S6, RNA in situ) PMID:1451670; (oogenesis stage S5, RNA in situ) PMID:1451670; 6 more
- bru1: (adult stage, immunohistochemistry) PMID:9334316; (adult stage, RNA in situ) PMID:9334316; 4 more
- tos: (oogenesis stage S12B, northern) PMID:8812111; (adult stage, northern) PMID:8812111; 16 more
- His2Av: (oogenesis stage S3, immunohistochemistry) PMID:22024169; (oogenesis stage S1, immunohistochemistry) PMID:22024169; 1 more
- Vm26Aa: (oogenesis stage S8, northern) PMID:3119397; (oogenesis stage S9, northern) PMID:3119397; 2 more
- Adh: (adult stage, immunohistochemistry) PMID:1617695; (oogenesis, RNA in situ) PMID:1756967; 2 more
- CG1640: (adult stage, in situ reporter); (oogenesis, in situ reporter)
- Nop60B (Nucleolar protein at 60B): (oogenesis stage S10, RNA in situ) PMID:9829824; (adult stage, RNA in situ) PMID:9829824; 20 more
- LamC: (adult stage, in situ reporter); (oogenesis, in situ reporter)
- gd: (oogenesis, northern) PMID:9618496; (adult stage, northern) PMID:9618496
- rig: (oogenesis, immunohistochemistry) PMID:20452345
- stwl: (oogenesis stage S6, immunohistochemistry) PMID:8631271; (oogenesis stage S4, immunohistochemistry) PMID:8631271; 6 more
- Pym: (adult stage, immunohistochemistry) PMID:24967911
- fax (failed axon connections): (oogenesis, in situ reporter) PMID:25294943
- bcd: (adult stage, northern) PMID:2901954; (oogenesis stage S5, northern) PMID:2901954; 20 more
- ovo: (oogenesis stage S10, in situ reporter) PMID:7748792; (adult stage, in situ reporter) PMID:7748792

Further genes annotated to more specific terms (117):
- AGBE (1,4-Alpha-Glucan Branching Enzyme)
- AhcyL1 (Adenosylhomocysteinase like 1)
- Atf6 (Atf6)
- cbt (cabut)
- CCT3 (Chaperonin containing TCP1 subunit 3)
- CCT5 (Chaperonin containing TCP1 subunit 5)
- CCT6 (Chaperonin containing TCP1 subunit 6)
- CG10445 (uncharacterized protein)
- CG10462 (uncharacterized protein)
- CG12084 (uncharacterized protein)
- CG12576 (uncharacterized protein)
- CG13004 (uncharacterized protein)
- CG13933 (uncharacterized protein)
- CG14712 (uncharacterized protein)
- CG17658 (uncharacterized protein)
- CG1812 (uncharacterized protein)
- CG2865 (uncharacterized protein)
- CG3198 (uncharacterized protein)
- CG32756 (uncharacterized protein)
- CG33158 (uncharacterized protein)
- CG42232 (uncharacterized protein)
- CG4294 (uncharacterized protein)
- CG43367 (uncharacterized protein)
- CG4476 (uncharacterized protein)
- CG5292 (uncharacterized protein)
- CG6418 (uncharacterized protein)
- CG6805 (uncharacterized protein)
- CG7115 (uncharacterized protein)
- CG7369 (uncharacterized protein)
- CG7766 (uncharacterized protein)
- CG8507 (uncharacterized protein)
- CG9986 (uncharacterized protein)
- Chd64 (Chd64)
- chrb (charybde)
- Cnot4 (CCR4-NOT transcription complex subunit 4)
- CycJ (Cyclin J)
- dnk (deoxyribonucleoside kinase)
- Dsp1 (Dorsal switch protein 1)
- Dtwd2 (DTW domain containing 2)
- eIF5 (eukaryotic translation initiation factor 5)
- Evi5 (Ecotropic viral integration site 5)
- feo (fascetto)
- flr (flare)
- Glos (Gaulos)
- gwl (greatwall)
- H (Hairless)
- Hcf (Host cell factor)
- Hip14 (Huntingtin-interacting protein 14)
- hppy (happyhour)
- ifc (infertile crescent)
- Ip6k (Inositol hexakisphosphate kinase)
- Kots (Kotsubu)
- Lime (Linking immunity and metabolism)
- lin-52 (lin-52)
- lok (loki)
- Lsd-2 (Lipid storage droplet-2)
- mbc (myoblast city)
- Mdh2 (Malate dehydrogenase 2)
- MED26 (Mediator complex subunit 26)
- mei-P26 (meiotic P26)
- mei-S332 (meiotic from via Salaria 332)
- MESR4 (Misexpression suppressor of ras 4)
- Miro (Mitochondrial Rho)
- mld (molting defective)
- Mnt (Mnt)
- msk (moleskin)
- Mtpbeta (Mitochondrial trifunctional protein beta subunit)
- Myc (Myc)
- myo (myoglianin)
- Naa20A (N(alpha)-acetyltransferase 20 A)
- NC2alpha (Negative Cofactor 2alpha)
- Nipped-A (Nipped-A)
- Nost (Nostrin)
- Not3 (CCR4-NOT transcription complex subunit 3)
- nudE (nudE)
- pbl (pebble)
- Pcl (Polycomblike)
- Pepck2 (Phosphoenolpyruvate carboxykinase 2)
- Pglym78 (Phosphoglyceromutase 78)
- Pi3K21B (Pi3K21B)
- Pino (Pinocchio)
- piwi (P-element induced wimpy testis)
- PpD3 (Protein phosphatase D3)
- pum (pumilio)
- Rab23 (Rab23)
- RapGAP1 (Rap GTPase activating protein 1)
- ref(2)P (refractory to sigma P)
- Rel (Relish)
- Reph (Regulator of eph expression)
- rgr (regular)
- RhoGAP1A (Rho GTPase activating protein at 1A)
- RhoGAP92B (Rho GTPase activating protein at 92B)
- Ric (Ras-related protein interacting with calmodulin)
- Rpn8 (Regulatory particle non-ATPase 8)
- Sarm (Sterile alpha and Armadillo motif)
- sd (scalloped)
- Septin4 (Septin 4)
- shu (shutdown)
- smg (smaug)
- smo (smoothened)
- Smox (Smad on X)
- Snx1 (Sorting nexin 1)
- sra (sarah)
- SuUR (Suppressor of Under-Replication)
- Taf3 (TBP-associated factor 3)
- Tao (Tao)
- TH1 (TH1)
- Tif-IA (Tif-IA)
- Tre1 (Trapped in endoderm 1)
- ttk (tramtrack)
- Utx (Utx histone demethylase)
- Wee1 (Wee1 kinase)
- ZAP3 (ZAP3)
- zfh1 (Zn finger homeodomain 1)
- ZnT49B (Zinc transporter 49B)
- zpg (zero population growth)
- Zyx (Zyxin)
